INADL
Homo sapiens, miEAA, NPInter mature

microRNAs (21):
hsa-miR-1179, hsa-miR-1297, hsa-miR-1323, hsa-miR-15b-5p, hsa-miR-18a-3p, hsa-miR-18b-3p, hsa-miR-2054, hsa-miR-26a-2-3p, hsa-miR-26b-3p, hsa-miR-29b-2-5p, hsa-miR-4735-3p, hsa-miR-498-5p, hsa-miR-532-3p, hsa-miR-544b, hsa-miR-548b-3p, hsa-miR-548o-3p, hsa-miR-558, hsa-miR-625-3p, hsa-miR-629-3p, hsa-miR-652-3p, hsa-miR-764
